WP_CANCER_IMMUNOTHERAPY_BY_PD_1_BLOCKADE
Homo sapiens, MSigDB 2026.2.Hs, WikiPathways

Cancer immunotherapy by PD 1 blockade

Exact source: WP4585

Members (23):
- NFATC1 (nuclear factor of activated T cells 1)
- NFKB1 (nuclear factor kappa B subunit 1)
- CD3G (CD3 gamma subunit of T-cell receptor complex)
- HLA-DRB1 (major histocompatibility complex, class II, DR beta 1)
- BATF (basic leucine zipper ATF-like transcription factor)
- PDCD1LG2 (programmed cell death 1 ligand 2)
- PDCD1 (programmed cell death 1)
- NFATC4 (nuclear factor of activated T cells 4)
- STAT3 (signal transducer and activator of transcription 3)
- NFATC2 (nuclear factor of activated T cells 2)
- PTPN11 (protein tyrosine phosphatase non-receptor type 11)
- LCK (LCK proto-oncogene, Src family tyrosine kinase)
- ZAP70 (zeta chain of T cell receptor associated protein kinase 70)
- JUN (Jun proto-oncogene, AP-1 transcription factor subunit)
- HLA-A (major histocompatibility complex, class I, A)
- IFNG (interferon gamma)
- CD274 (CD274 molecule)
- NFAT5 (nuclear factor of activated T cells 5)
- CD3E (CD3 epsilon subunit of T-cell receptor complex)
- CD3D (CD3 delta subunit of T-cell receptor complex)
- CD8A (CD8 subunit alpha)
- NFATC3 (nuclear factor of activated T cells 3)
- CD8B (CD8 subunit beta)
